# termination of RNA polymerase III transcription

Organism: Mus musculus
Source: Gene Ontology annotations
Aspect: biological process
Evidence codes: IBA biological aspect of ancestor; IEA electronic annotation; ISO sequence orthology

A transcription termination process that completes the production of a primary RNA polymerase II transcript. RNA polymerase III has an intrinsic ability to terminate transcription upon incorporation of at least 4 contiguous U residues.

Genes annotated directly (1):
- Polr3k (polymerase (RNA) III (DNA directed) polypeptide K): involved in, IBA; IEA; ISO

Genes annotated directly: involved in, ISO (4):
- Polr2k (polymerase (RNA) II (DNA directed) polypeptide K)
- Polr3a (polymerase (RNA) III (DNA directed) polypeptide A)
- Polr3g (polymerase (RNA) III (DNA directed) polypeptide G)
- Polr2l (polymerase (RNA) II (DNA directed) polypeptide L)

Genes annotated directly: involved in, IEA; ISO (12):
- Polr3c (polymerase (RNA) III (DNA directed) polypeptide C)
- Polr3h (polymerase (RNA) III (DNA directed) polypeptide H)
- Polr1c (polymerase (RNA) I polypeptide C)
- Polr2e (polymerase (RNA) II (DNA directed) polypeptide E)
- Polr2f (polymerase (RNA) II (DNA directed) polypeptide F)
- Crcp (calcitonin gene-related peptide-receptor component protein)
- Polr3b (polymerase (RNA) III (DNA directed) polypeptide B)
- Polr3d (polymerase (RNA) III (DNA directed) polypeptide D)
- Polr3e (polymerase (RNA) III (DNA directed) polypeptide E)
- Polr3f (polymerase (RNA) III (DNA directed) polypeptide F)
- Polr1d (polymerase (RNA) I polypeptide D)
- Polr2h (polymerase (RNA) II (DNA directed) polypeptide H)

Identifier: GO:0006386
Synonyms: RNA polymerase III transcription termination; transcription termination from Pol III promoter; transcription termination from RNA polymerase III promoter
Parent terms: is a DNA-templated transcription termination; part of transcription by RNA polymerase III
